microRNA set: GO0060008 sertoli cell differentiation
Species: Homo sapiens
Database: miEAA, miRWalk GO mature

microRNAs (11):
hsa-miR-21-5p, hsa-miR-26b-5p, hsa-miR-200b-3p, hsa-miR-1-3p, hsa-miR-145-5p, hsa-let-7b-5p, hsa-miR-181a-5p, hsa-miR-101-3p, hsa-miR-335-5p, hsa-miR-199a-5p, hsa-miR-34a-5p
